Transcription factor: ZNF687 (zinc finger protein 687)
Species: Homo sapiens
Database: ChEA3 tissue library, colon
Content: genes co-expressed with the factor in samples of this tissue

Co-expressed genes (300):
PEX14, PEX16, OTUB1, PIN1, ABCC11, RP11-561C5.4, DTNBP1, CCDC159, SLC29A3, IQSEC2, GALT, ABHD13, RP11-196G11.1, EXOSC3, CTC-487M23.8, RP11-77K12.1, GTF2E1, EMC4, GARIN5A, ABHD8, FSAF1, ZNF691, DR1, PCTP, AUP1,
PSMD10, ATP6AP1, NDUFA7, SNAPC2, MPV17, DCAKD, NDUFC2-KCTD14, CDPF1, BLOC1S4, PIK3R2, CHMP6, ZFP64, POLR2I, TMEM143, GTF3C5, RNF5, TRIP4, CAAP1, SOX30, ZNF232, MIF4GD, WASH3P, COMMD7, RETREG3, PRSS3,
PPP1R7, DMAC1, ZNF576, GSS, TTLL4, BTD, BBS1, BOLA3, TSLIG1, C1orf210, TBC1D31, NPHP3-ACAD11, ZNF226, TECR, HAUS7, STX5, TMEM187, OXNAD1, LAMTOR1, MRPL43, AC104532.2, CISD1, MRFAP1L1, RP11-80H5.5, INTS4,
ATAT1, TMEM69, ATP5PF, CAMTA1, TMEM134, F8A3, ADRM1, TBC1D10A, ANKMY1, COPE, ZNF767P, C19orf53, METAP1, SIRT7, LRRC24, REEP4, ABHD14B, OSGIN1, NDUFA12, UBE2E2, MARCHF3, SLC35E2A, KXD1, NELFE, RP11-849H4.2,
MANSC1, ZBTB45, RP11-371E8.4, ECD, BORCS8-MEF2B, ZNF606, RP4-613B23.5, AC241585.1, RPP25L, AK8, MFSD8, C12orf43, SFXN5, PEDS1, CDK2AP2, SH3BGRL3, DAD1, COPS5, FARS2, DFFB, BFAR, DPY19L2P3, RBX1, DDX20, TMSB4XP4,
ARL6IP6, RP11-20I23.3, AL358852.1, RANBP3, CYP39A1, SLC25A53, AIFM2, ZNF706, RNF146, ASCC1, RAD51B, ADGRF3, NOL7, PIGF, AC011513.3, POMK, SPA17, CYTH1, EIF2B1, SPATA2L, COA4, PMF1-BGLAP, C10orf95, ATP23, RBKS,
RIT1, CDK9, TCHP, TOP3A, MAT2B, PIP4K2C, YIPF2, STK16, DYNLRB1, SDAD1, NDUFB6, RP11-977G19.10, DNAJC17, RP11-244H3.4, CCL15-CCL14, GOLGA7, ATF1, DCAF6, RAB11B, PLPP6, SPRTN, SLC75A1, CARD19, ETFRF1, RP11-474G23.1,
MSL2, FLAD1, DDX49, MRPL34, ZNF346, ORC3, B3GNT8, JSRP1, CH507-9B2.1, C14orf119, NUDT16L2P, RP11-1134I14.2, TAPBP, MED22, NDUFA3, FXYD5, TCN2, TTC33, SNX8, OST4, PDCL3, XRCC1, FKBP2, NAA38, RAB7A,
OGDH, ZNRF2, C1orf52, UBE2L5, BABAM1, IFIH1, PLPBP, BRK1, ATP6V0D1, LONRF3, CCNT2, ISCA1, TBP, ANAPC10, PSMD4, CENPM, ZNHIT6, GATB, CHCHD5, CDADC1, OSGEPL1, ZNF282, OGFOD1, MCEE, DNAJC15,
BRME1, RPH3AL, ATP5MJ, HCFC1R1, COX6C, UBE2L3, KGD4, TMEM230, TENT2, TMBIM1, LYPLA2, ACOT8, UBALD1, SSH3, UBQLN4, ATP5IF1, COMMD5, TREX1, POLD4, BOLA2, TPST2, COG1, RNF25, ZNF771, PTPDC1,
TSTD1, TMLHE, SDHAF4, SNRNP40, TMEM258, RABGGTA, MRPL44, CIDECP1, TMED5, MRPL36, LXN, PEX11B, CPSF4, UFM1, STAM2, ZFPL1, JOSD2, PBDC1, PRR15L, WDR83OS, RP11-26J3.4, TIGAR, RP5-874C20.8, DDX12P, CMTM7,
STX8, ABCC10, RSBN1L, IFI35, SARNP, NAA16, SLC35A4, PDSS2, C1orf74, TAB1, SPSB3, MIX23, NUPR1, CIAPIN1, SLC38A6, PIK3R4, PRXL2B, PPDPF, FPGT, PIN4, C2orf76, RBIS, UBALD2, MMEL1, SYNJ2BP-COX16
